# 1st branchial pouch endoderm

Organism: Mus musculus
Source: Alliance of Genome Resources curated wild-type expression
Aspect: anatomical structure

Genes expressed here (14):
- Pax1 (paired box 1): (TS17, RNA in situ) PMID:25902370; (TS17, RNA in situ) PMID:15680353; 10 more
- Foxi3 (forkhead box I3): (TS15, RNA in situ) PMID:24650709; (TS14, RNA in situ) PMID:24650709
- Fgf3 (fibroblast growth factor 3): (TS17, RNA in situ) PMID:8631508; (TS15, RNA in situ) PMID:3293998; 1 more
- Fgf4 (fibroblast growth factor 4): (TS17, RNA in situ) PMID:1618140; (TS16, RNA in situ) PMID:1618140; 2 more
- Sp5 (trans-acting transcription factor 5): (TS12, RNA in situ) PMID:11071760; (TS13, RNA in situ) PMID:11231070
- Tgfb2 (transforming growth factor, beta 2): (TS17, RNA in situ) PMID:7687212
- Fgf15 (fibroblast growth factor 15): (TS16, RNA in situ) PMID:15081372
- Fgf8 (fibroblast growth factor 8): (TS15, RNA in situ) PMID:7768185; (TS14, RNA in situ) PMID:24650709; 1 more
- Sox2 (SRY (sex determining region Y)-box 2): (TS17, RNA in situ) PMID:22087235
- Otx2 (orthodenticle homeobox 2): (TS13, RNA in situ) PMID:7607086
- Edn1 (endothelin 1): (TS15, RNA in situ) PMID:9449664
- Cdkn1a (cyclin dependent kinase inhibitor 1A): (TS17, immunohistochemistry) PMID:37345578; (TS18, immunohistochemistry) PMID:37345578
- Cd44 (CD44 antigen): (TS15, immunohistochemistry) PMID:7507029; (TS13, immunohistochemistry) PMID:7507029; 1 more
- Nbl1 (NBL1, DAN family BMP antagonist): (TS17, RNA in situ) PMID:9831647

Identifier: EMAPA:16125
Parent terms: is a branchial pouch endoderm; part of 1st branchial pouch
